Relations of Homo sapiens OPALIN in curated interaction databases, through Pathway Commons

OPALIN interacts with AAAS (BioGRID) [PMID 33961781]; ABCB7 (BioGRID) [PMID 33961781]; ABCC2 (BioGRID) [PMID 33961781]; ACVR1 (BioGRID) [PMID 33961781]; ACVR1B (BioGRID) [PMID 33961781]; ACVR2A (BioGRID) [PMID 33961781]; ADGRE5 (BioGRID) [PMID 33961781]; AGPAT3 (BioGRID) [PMID 33961781]; AGPAT4 (BioGRID) [PMID 33961781]; AGPAT5 (BioGRID) [PMID 33961781]; AHCTF1 (BioGRID) [PMID 33961781]; AP1M2 (BioGRID) [PMID 33961781]; ARAF (BioGRID) [PMID 33961781]; ARFGEF1 (BioGRID) [PMID 33961781]; ARFGEF2 (BioGRID) [PMID 33961781]; ATM (BioGRID) [PMID 33961781]; ATP13A1 (BioGRID) [PMID 33961781]; ATP13A3 (BioGRID) [PMID 33961781]; ATP1A3 (BioGRID) [PMID 33961781]; ATP2A1 (BioGRID) [PMID 33961781]; ATP2B1 (BioGRID) [PMID 33961781]; ATP2B2 (BioGRID) [PMID 33961781]; ATP2B3 (BioGRID) [PMID 33961781]; ATP2B4 (BioGRID) [PMID 33961781]; ATP2C1 (BioGRID) [PMID 33961781].
OPALIN interacts with ATP6V1H (BioGRID) [PMID 33961781]; ATR (BioGRID) [PMID 33961781]; AXL (BioGRID) [PMID 33961781]; BMPR1A (BioGRID) [PMID 33961781]; BTAF1 (BioGRID) [PMID 33961781]; CALM1 (BioGRID) [PMID 15840729]; CALM2 (BioGRID) [PMID 15840729]; CALM3 (BioGRID) [PMID 15840729]; CAND2 (BioGRID) [PMID 33961781]; CHPT1 (BioGRID) [PMID 33961781]; CIP2A (BioGRID) [PMID 33961781]; CLN3 (BioGRID) [PMID 33961781]; CLN6 (BioGRID) [PMID 33961781]; CMTM6 (BioGRID) [PMID 33961781]; COX16 (BioGRID) [PMID 33961781]; CPNE7 (BioGRID) [PMID 33961781]; CRACR2A (BioGRID) [PMID 33961781]; CSE1L (BioGRID) [PMID 33961781]; CSNK1G2 (BioGRID) [PMID 33961781]; CYP2S1 (BioGRID) [PMID 33961781]; DDR1 (BioGRID) [PMID 33961781]; DERL2 (BioGRID) [PMID 33961781]; DIP2A (BioGRID) [PMID 33961781]; DOCK5 (BioGRID) [PMID 33961781]; DOLK (BioGRID) [PMID 33961781].
OPALIN interacts with DOP1B (BioGRID) [PMID 33961781]; DPY19L1 (BioGRID) [PMID 33961781]; DYM (BioGRID) [PMID 33961781]; ECPAS (BioGRID) [PMID 33961781]; EFR3A (BioGRID) [PMID 33961781]; EI24 (BioGRID) [PMID 33961781]; EPHA4 (IntAct) [PMID 31413325]; ERAP1 (BioGRID) [PMID 33961781]; ERBB2 (BioGRID) [PMID 33961781]; FAM171A2 (BioGRID) [PMID 33961781]; FANCD2 (BioGRID) [PMID 33961781]; FANCI (BioGRID) [PMID 33961781]; FASTKD1 (BioGRID) [PMID 33961781]; FDFT1 (BioGRID) [PMID 33961781]; FIRRM (BioGRID) [PMID 33961781]; FLVCR1 (BioGRID) [PMID 33961781]; FRMD5 (BioGRID) [PMID 33961781]; GCN1 (BioGRID) [PMID 33961781]; GHITM (BioGRID) [PMID 33961781]; GPAT3 (BioGRID) [PMID 33961781]; GPAT4 (BioGRID) [PMID 33961781]; GPR89A (BioGRID) [PMID 33961781]; GPR89B (BioGRID) [PMID 33961781]; GPRC5C (BioGRID) [PMID 33961781]; HACD2 (BioGRID) [PMID 33961781].
OPALIN interacts with HEATR1 (BioGRID) [PMID 33961781]; HEATR6 (BioGRID) [PMID 33961781]; HSPA1L (BioGRID) [PMID 33961781]; HSPA8 (BioGRID) [PMID 33961781]; INTS1 (BioGRID) [PMID 33961781]; INTS2 (BioGRID) [PMID 33961781]; INTS5 (BioGRID) [PMID 33961781]; INTS7 (BioGRID) [PMID 33961781]; INTS8 (BioGRID) [PMID 33961781]; IPO11 (BioGRID) [PMID 33961781]; IPO13 (BioGRID) [PMID 33961781]; IPO8 (BioGRID) [PMID 33961781]; JAK1 (BioGRID) [PMID 33961781]; KCNN4 (BioGRID) [PMID 33961781]; KDELR1 (BioGRID) [PMID 33961781]; KDELR2 (BioGRID) [PMID 33961781]; KDELR3 (BioGRID) [PMID 33961781]; KNTC1 (BioGRID) [PMID 33961781]; LEMD3 (BioGRID) [PMID 33961781]; LGALS3 (BioGRID) [PMID 33961781]; LPCAT4 (BioGRID) [PMID 33961781]; LTN1 (BioGRID) [PMID 33961781]; MAP3K21 (BioGRID) [PMID 33961781]; MBOAT7 (BioGRID) [PMID 33961781]; MDN1 (BioGRID) [PMID 33961781].
OPALIN interacts with MED16 (BioGRID) [PMID 33961781]; METTL13 (BioGRID) [PMID 33961781]; MGST1 (BioGRID) [PMID 33961781]; MICOS13 (BioGRID) [PMID 33961781]; MON2 (BioGRID) [PMID 33961781]; MPP7 (BioGRID) [PMID 33961781]; MROH1 (BioGRID) [PMID 33961781]; MT-ND5 (BioGRID) [PMID 33961781]; MTCH2 (BioGRID) [PMID 33961781]; MTOR (BioGRID) [PMID 33961781]; MYADM (BioGRID) [PMID 33961781]; MYO3B (BioGRID) [PMID 33961781]; NCAPD3 (BioGRID) [PMID 33961781]; NCAPG2 (BioGRID) [PMID 33961781]; NDC1 (BioGRID) [PMID 33961781]; NF1 (BioGRID) [PMID 33961781]; NIBAN2 (BioGRID) [PMID 33961781]; NUP205 (BioGRID) [PMID 33961781]; PDS5A (BioGRID) [PMID 33961781]; PDS5B (BioGRID) [PMID 33961781]; PI4KA (BioGRID) [PMID 33961781]; PIGG (BioGRID) [PMID 33961781]; PIGM (BioGRID) [PMID 33961781]; PIGN (BioGRID) [PMID 33961781]; PIP4P1 (BioGRID) [PMID 33961781].
OPALIN interacts with PKN3 (BioGRID) [PMID 33961781]; PLAA (BioGRID) [PMID 33961781]; PLCD3 (BioGRID) [PMID 33961781]; PLEKHH3 (BioGRID) [PMID 33961781]; PLEKHN1 (BioGRID) [PMID 33961781]; POM121 (BioGRID) [PMID 33961781]; POM121C (BioGRID) [PMID 33961781]; PRKCA (BioGRID) [PMID 33961781]; PRKCD (BioGRID) [PMID 33961781]; PRKD2 (BioGRID) [PMID 33961781]; PRKDC (BioGRID) [PMID 33961781]; PTPRD (BioGRID) [PMID 33961781]; PTPRF (BioGRID) [PMID 33961781]; RAB13 (BioGRID) [PMID 33961781]; RAB35 (BioGRID) [PMID 33961781]; RAB38 (BioGRID) [PMID 33961781]; RAF1 (BioGRID) [PMID 33961781]; RHBDF2 (BioGRID) [PMID 33961781]; RHOBTB3 (BioGRID) [PMID 33961781]; RNF213 (BioGRID) [PMID 33961781]; RPTOR (BioGRID) [PMID 33961781]; RTTN (BioGRID) [PMID 33961781]; RUSF1 (BioGRID) [PMID 33961781]; SAAL1 (BioGRID) [PMID 33961781]; SBF1 (BioGRID) [PMID 33961781].
OPALIN interacts with SEC61A2 (BioGRID) [PMID 33961781]; SGPL1 (BioGRID) [PMID 33961781]; SLC1A1 (BioGRID) [PMID 33961781]; SLC25A15 (BioGRID) [PMID 33961781]; SLC25A19 (BioGRID) [PMID 33961781]; SLC25A4 (BioGRID) [PMID 33961781]; SLC25A40 (BioGRID) [PMID 33961781]; SLC25A6 (BioGRID) [PMID 33961781]; SLC27A6 (BioGRID) [PMID 33961781]; SLC30A5 (BioGRID) [PMID 33961781]; SLC39A11 (BioGRID) [PMID 33961781]; SLC39A3 (BioGRID) [PMID 33961781]; SLC4A2 (BioGRID) [PMID 33961781]; SLC4A7 (BioGRID) [PMID 33961781]; SLC7A2 (BioGRID) [PMID 33961781]; SLC7A3 (BioGRID) [PMID 33961781]; SLFN5 (BioGRID) [PMID 33961781]; SMAD5 (BioGRID) [PMID 33961781]; SMPD4 (BioGRID) [PMID 33961781]; SPNS1 (BioGRID) [PMID 33961781]; ST3GAL2 (BioGRID) [PMID 33961781]; SURF4 (BioGRID) [PMID 33961781]; TAF6L (BioGRID) [PMID 33961781]; TAP1 (BioGRID) [PMID 33961781]; TARBP1 (BioGRID) [PMID 33961781].
OPALIN interacts with TBRG4 (BioGRID) [PMID 33961781]; TELO2 (BioGRID) [PMID 33961781]; TFB2M (BioGRID) [PMID 33961781]; THADA (BioGRID) [PMID 33961781]; TMCO1 (BioGRID) [PMID 33961781]; TMEM161A (BioGRID) [PMID 33961781]; TMEM39B (BioGRID) [PMID 33961781]; TMTC4 (BioGRID) [PMID 33961781]; TNPO2 (BioGRID) [PMID 33961781]; TNPO3 (BioGRID) [PMID 33961781]; TRIP13 (BioGRID) [PMID 33961781]; TRPV2 (IntAct) [PMID 29719613]; TSC2 (BioGRID) [PMID 33961781]; TTC27 (BioGRID) [PMID 33961781]; TUBA1A (BioGRID) [PMID 33961781]; TUBA1B (BioGRID) [PMID 33961781]; TUBB8 (BioGRID) [PMID 33961781]; TUBGCP4 (BioGRID) [PMID 33961781]; UBE3C (BioGRID) [PMID 33961781]; UCK2 (BioGRID) [PMID 33961781]; UNC93B1 (BioGRID) [PMID 33961781]; URB2 (BioGRID) [PMID 33961781]; USP1 (BioGRID) [PMID 33961781]; USP12 (BioGRID) [PMID 33961781]; USP46 (BioGRID) [PMID 33961781].
OPALIN interacts with UTP20 (BioGRID) [PMID 33961781]; VAMP7 (BioGRID) [PMID 33961781]; VPS50 (BioGRID) [PMID 33961781]; VPS51 (BioGRID) [PMID 33961781]; WDFY3 (BioGRID) [PMID 33961781]; WDR48 (BioGRID) [PMID 33961781]; WFS1 (BioGRID) [PMID 33961781]; XPO4 (BioGRID) [PMID 33961781]; XPO5 (BioGRID) [PMID 33961781]; XPO6 (BioGRID) [PMID 33961781]; XPO7 (BioGRID) [PMID 33961781]; YES1 (BioGRID) [PMID 33961781]; ZNG1C (BioGRID) [PMID 33961781].